Organism: Homo sapiens
Source: TransmiR v3, ChIP-seq

Level 1: binding at a predicted promoter (49):
hsa-mir-4802 hsa-mir-4477a hsa-mir-3648-1 hsa-mir-4522 hsa-mir-22 hsa-mir-4648 hsa-mir-15a hsa-mir-1179 hsa-mir-3189 hsa-mir-15b hsa-mir-16-1 hsa-mir-12136 hsa-mir-6724-1 hsa-mir-3613 hsa-mir-6529 hsa-mir-548e hsa-mir-5047 hsa-mir-8089 hsa-mir-7-2 hsa-mir-5191 hsa-mir-10396b hsa-mir-6724-3 hsa-mir-3188 hsa-mir-4712 hsa-mir-10401
hsa-mir-1252 hsa-mir-4258 hsa-mir-4713 hsa-mir-3143 hsa-mir-6886 hsa-mir-26a-2 hsa-mir-7112 hsa-mir-5692c-2 hsa-mir-3202-1 hsa-mir-16-2 hsa-mir-5188 hsa-mir-4758 hsa-mir-6846 hsa-mir-612 hsa-mir-4657 hsa-mir-3064 hsa-mir-3661 hsa-mir-625 hsa-mir-5004 hsa-mir-6724-4 hsa-mir-661 hsa-mir-3649 hsa-mir-4429 hsa-mir-9898

Level 2: binding at a promoter supported by high-throughput data (62):
hsa-let-7a-1, hsa-let-7d, hsa-let-7f-1, hsa-let-7f-2, hsa-let-7i, hsa-mir-106b, hsa-mir-1231, hsa-mir-1248, hsa-mir-1285-1, hsa-mir-141, hsa-mir-200c, hsa-mir-21, hsa-mir-25, hsa-mir-28, hsa-mir-301a, hsa-mir-30b, hsa-mir-30c-1, hsa-mir-30d, hsa-mir-30e, hsa-mir-3128, hsa-mir-3130-2, hsa-mir-3163, hsa-mir-324, hsa-mir-3917, hsa-mir-4470,
hsa-mir-454, hsa-mir-4647, hsa-mir-4651, hsa-mir-4706, hsa-mir-4738, hsa-mir-4745, hsa-mir-4749, hsa-mir-4750, hsa-mir-4751, hsa-mir-4760, hsa-mir-4793, hsa-mir-4795, hsa-mir-550a-1, hsa-mir-550a-2, hsa-mir-554, hsa-mir-589, hsa-mir-591, hsa-mir-611, hsa-mir-630, hsa-mir-636, hsa-mir-643, hsa-mir-6501, hsa-mir-6751, hsa-mir-6755, hsa-mir-6758,
hsa-mir-6759, hsa-mir-6773, hsa-mir-6797, hsa-mir-6827, hsa-mir-6831, hsa-mir-6844, hsa-mir-6866, hsa-mir-6883, hsa-mir-7-1, hsa-mir-7703, hsa-mir-93, hsa-mir-98

Transcription factor: CLOCK (clock circadian regulator)
